Organism: Mus musculus
Source: miEAA, GO Annotations indirect mature

microRNAs (6):
mmu-miR-9-5p mmu-miR-150-5p mmu-miR-26a-5p mmu-miR-181a-5p mmu-miR-31-5p mmu-miR-7578

microRNA set: cellular response to mycophenolic acid (GO:0071506)
